Set: Human Inh L5 PVALB LRIG3
Species: Homo sapiens
Database: Enrichr library Allen Brain Atlas 10x scRNA 2021
Set type: marker genes of a cell type
Resource: https://portal.brain-map.org/

Up-regulated or higher (234):
TLCD3B, HS6ST2, HERC6, SLC25A13, LOC101930026, INPP5B, DRAM2, LOC101929767, SLC7A8, DHRSX, IFNAR2, IMMP1L, KCNA2, TMEM38B, LAPTM4B, ZBTB40, SETD7, EPM2A, UPP1, ME2, CKMT1B, CYP20A1, CNTLN, NFU1, PARGP1,
RBM28, ILRUN, LOC105375835, RASSF8, LOC101928174, COX10, MYO19, LOC100996437, DELE1, NIPSNAP2, ZC3H6, MRRF, VPS9D1, EML2, USP49, FAM78B, CAAP1, MAP1A, KATNAL2, HM13, UBE2G1, TIAL1, NEAT1, LOC105369168, ADAR,
KCNAB3, PCBP4, SPAST, LOC105375434, SUGCT, WDR75, CCDC146, LOC101930370, STS, PMS2P5, UGDH-AS1, FLRT3, RGS5, ARMCX3, LOC105375485, CHKB-DT, MEIKIN, PDZD8, EIF4EBP2, UBA3, SMAD1, SCP2, MIPEP, C1GALT1, CALU,
IFT43, ATP5MC3, STK33, FGF9, NUP93, DNAJC21, CNTNAP3P2, WASHC4, LGR4, SMIM14, CDKL3, NOC3L, USP40, LSM5, MSRB3, DRC8, PALS1, LOC105369166, BIN1, SLC29A1, DGLUCY, PPARG, CCND2-AS1, KSR1, SLC2A11,
PNKD, HOOK2, PRDX2, GREB1, PITPNA, FAM13A-AS1, EMC2, HSPD1, NDUFV1, PKIB, NCOA3, MKNK1, NBPF1, DISP1, CERK, LOC105373456, PGM1, LOC105378083, EIF2AK4, CYP4V2, ZC3H12C, PRIMPOL, RAB24, RAVER2, SLC12A6,
PRP4K, CDS1, GUSBP11, DSE, CYFIP1, B3GALNT2, PLA2R1, RDX, KLHL20, DACT3, ZIM2, HSPA9, ATP10D, MIMS1, SLC17A5, SPTB, LOC105369167, ATPAF1, AP5M1, GPSM2, ZNF862, SCGB2B2, SRSF1, SACM1L, ARSG,
INA, TMEM145, FBXL4, SDHA, LINC00504, MANBA, PRPSAP1, ANXA6, CD2AP, THOC1, ZC3H8, ATP5F1C, EEF2K, RAB12, NNT-AS1, ACVR1, INTS4P1, GPR75-ASB3, LIMA1, LDAH, LYPLA1, AKAP1, FGGY, TSPAN9, ERMP1,
LOC101927359, PXDNL, DEPTOR, TPM1, UQCRB, ABCD3, TAPT1-AS1, GGA2, LOC105378663, TRAPPC11, PACSIN2, TBC1D30, RASSF4, TMEM132A, PARN, TANGO6, MYRFL, LIN52, PARP16, RAD52, RUBCNL, GBA2, DNMT3A, OGDH, GSAP,
ATP5PO, LGI3, SHLD2, MRPS9, NFYC, ACO1, CPEB2-DT, ACADSB, PEX14, GPAT3, AK3, PPP2R2D, ZBTB1, MTMR4, MTMR6, PRCP, IMMT, TSEN2, ARG2, PNMA3, UBE2E1, LOC102723564, ENO4, MTFR1L, LOC105374013,
LARP4, MCF2, DECR1, CAPN2, USP8, PPWD1, WDR11-DT, LOC101927966, STX18-AS1

Down-regulated or lower (22):
- ANKRD30BL (ankyrin repeat domain 30B like)
- ANO3 (anoctamin 3)
- CDH10 (cadherin 10)
- CDH2 (cadherin 2)
- CELF5 (CUGBP Elav-like family member 5)
- CHRM3 (cholinergic receptor muscarinic 3)
- CYRIA (CYFIP related Rac1 interactor A)
- EGFR (epidermal growth factor receptor)
- FUT9 (fucosyltransferase 9)
- GAS7 (growth arrest specific 7)
- GRID2 (glutamate ionotropic receptor delta type subunit 2)
- KCNB1 (potassium voltage-gated channel subfamily B member 1)
- LINGO2 (leucine rich repeat and Ig domain containing 2)
- MBOAT2 (membrane bound glycerophospholipid O-acyltransferase 2)
- MPPED1 (metallophosphoesterase domain containing 1)
- NCAM2 (neural cell adhesion molecule 2)
- RANBP17 (RAN binding protein 17)
- ROBO2 (roundabout guidance receptor 2)
- SCN3A (sodium voltage-gated channel alpha subunit 3)
- SPOCK1 (SPARC (osteonectin), cwcv and kazal like domains proteoglycan 1)
- ST6GALNAC5 (ST6 N-acetylgalactosaminide alpha-2,6-sialyltransferase 5)
- SV2B (synaptic vesicle glycoprotein 2B)
